# AAAACGU

Organism: Sus scrofa
Source: miEAA, miRBase Seed family mature

microRNAs (1):
- ssc-miR-424-3p
